Organism: Homo sapiens
Source: DGIdb

Targets (5):
- S1PR5 (sphingosine-1-phosphate receptor 5): agonist; GuideToPharmacology
- S1PR3 (sphingosine-1-phosphate receptor 3): agonist; GuideToPharmacology
- S1PR1 (sphingosine-1-phosphate receptor 1): agonist; GuideToPharmacology, TTD, TdgClinicalTrial
- S1PR2 (sphingosine-1-phosphate receptor 2): agonist; GuideToPharmacology
- S1PR4 (sphingosine-1-phosphate receptor 4): agonist; GuideToPharmacology

Compound: OZANIMOD
